OTX1 (Homo sapiens): relations recorded in MSigDB transcription factor motif sets

OTX1 has its expression controlled by CEBPA; CUX1; EGR1; EGR4; ESRRA; FOXD1; FOXO4; FOXQ1; GFI1; GTF2A1; GTF2A2; HSF2; IRF1; IRF2; IRF8; LEF1; MAF; MAZ; MYB; NKX2-1; NR1H3; NR3C1; PDX1; PGR; POU2F1.
OTX1 has its expression controlled by PPARA; SP1; SRF; STAT1; STAT2; TCF3; TEF; TP53; ZBTB14; ZEB1.